Phenotype: vertical bridge
Species: Drosophila melanogaster
Database: FlyBase phenotype annotations (phenotypic class, or the anatomical structure affected)
Description: Paired structure of the pharyngeal sclerite that connects the dorsal and ventral arms.
Identifier: FBbt:00001854
Synonyms: vertical plate
Parent terms: is a cuticular specialization; part of pharyngeal sclerite

Genes whose perturbation gives this phenotype (9):
- Btk (Bruton tyrosine kinase): Btk<k05610> (anterior) PMID:9660965; Btk<k00206> (anterior) PMID:9660965
- ems (empty spiracles): ems<4> PMID:1376248
- kkv (krotzkopf verkehrt): kkv<63-20> PMID:15747378
- knk (knickkopf): knk<1> PMID:16339194
- nanos (nanos): nanos<ΔTCE+HDE> PMID:10228172
- peb (pebbled): peb<hnt-E8> PMID:8625823
- srp (serpent): srp<HO1> PMID:8625823
- tup (tailup): tup<1> PMID:8625823
- ush (u-shaped): ush<2> PMID:8625823
